# KEGG_MEDICUS_REFERENCE_PINK_PARKIN_INDEPENDENT_UBIQUITIN_MEDIATED_MITOPHAGY

Organism: Homo sapiens
Source: MSigDB 2026.2.Hs, KEGG MEDICUS pathways

Pathway Definition from KEGG: AMBRA1 -> PINK1 -> (PRKN,ARIH1,SIAH1,HUWE1) -> Outer_membrane_protein == (SQSTM1,OPTN,NDP52,TAX1BP1,NBR1) == LC3-II. PINK-Parkin-independent ubiquitin-mediated mitophagy. Pathway ID: N01756. Pathway type: Reference. Pathway class: nt06536 Mitophagy.

Members (25):
- CISD2 (CDGSH iron sulfur domain 2)
- FAF2 (Fas associated factor family member 2)
- MFN2 (mitofusin 2)
- MAP1LC3C (microtubule associated protein 1 light chain 3 gamma)
- RHOT2 (ras homolog family member T2)
- CALCOCO2 (calcium binding and coiled-coil domain 2)
- CISD1 (CDGSH iron sulfur domain 1)
- MAP1LC3B2 (microtubule associated protein 1 light chain 3 beta 2)
- FKBP8 (FKBP prolyl isomerase 8)
- SQSTM1 (sequestosome 1)
- OPTN (optineurin)
- PRKN (parkin RBR E3 ubiquitin protein ligase)
- HUWE1 (HECT, UBA and WWE domain containing E3 ubiquitin protein ligase 1)
- MAP1LC3A (microtubule associated protein 1 light chain 3 alpha)
- ARIH1 (ariadne RBR E3 ubiquitin protein ligase 1)
- TOMM70 (translocase of outer mitochondrial membrane 70)
- MAP1LC3B (microtubule associated protein 1 light chain 3 beta)
- SIAH1 (siah E3 ubiquitin protein ligase 1)
- RHOT1 (ras homolog family member T1)
- HK1 (hexokinase 1)
- TAX1BP1 (Tax1 binding protein 1)
- MFN1 (mitofusin 1)
- AMBRA1 (autophagy and beclin 1 regulator 1)
- PINK1 (PTEN induced kinase 1)
- NBR1 (NBR1 autophagy cargo receptor)

Exact source: N01756
